Cell type: Myofibroblasts, Lung and lymph node
Species: Mus musculus
Database: singleCellBase
Papers: Comparative Molecular Analysis of Cancer Behavior Cultured In Vitro, In Vivo, and Ex Vivo
Tissue: Lung and lymph node

Markers, PMID 32183351 (3):
Dcn, Thy1, Acta2
